Transcription factor: PITX2 (paired like homeodomain 2)
Species: Homo sapiens
Database: ChEA3 tissue library, brain
Content: genes co-expressed with the factor in samples of this tissue

Co-expressed genes (300):
LMNA, TPH1, TTLL8, SEPHS2P1, GNAI2P2, LMX1A, CGA, GABRR1, PEG10, GP2, TUBB8P1, PCSK1, LMX1B, SLC18A1, TRMT112P6, GOLGA6A, CHGA, GRAP2, GLYATL3, MMP10, RPL21P66, GLRA2, MAGEA4, FOXA1, MUC22,
AC006326.3, PCDHGB4, SULF2, GOLGA6D, MYOZ1, VGF, FERD3L, OTOP3, RPL7P10, CR1L, POMC, RP11-424M22.1, AKAP4, ENO3, ADGRF4, TFF3, FCMR, PTPRO, RP11-445N18.3, CD36, HEMGN, CYP2A13, CTD-2620I22.2, LINC02694, CAMSAP3,
EIF5A2P1, TMPRSS6, CIMIP1, CHKA, DDC, PAM, RPSAP57, RPRM, RP11-409K15.1, VTN, CTC-512J12.6, SPINT2, PLD3, ALAS2, DLK1, AFP, FOXJ3, TBC1D21, DUX4, MAP6, HAND2, OR5AK1P, OR4D10, GSTO3P, RAB3B,
CT476828.21, CT476828.5, REPS1, TMEM35A, HPD, RPL9P31, SYT13, CACNA1H, MROH5, SF3B1, EXT1, AMOT, CSRNP2, RP11-674I16.2, NT5C1A, SIX2, DAP3P2, RP11-178A10.3, IL2RB, NKX2-4, CPQ, HEPACAM2, DCN, HCRTR1, C12orf56,
GNG2, KCTD3, SULF1, HRC, VAT1, ZCCHC12, FOXD4L5, SERAC1, AC002069.5, FAM197Y6, CEPT1, TERF1P2, SLC39A8, RP11-204M4.2, RP11-646D13.1, DPYSL3, PRRT4, FAM197Y8, YWHAQ, GIPR, PTPRN, RP11-616L12.4, SCG2, FAM197Y2, CTB-102L5.4,
GYPB, DMRTA2, RETNLB, IGFBP3, KIF21B, LIN28A, NHLH2, PDIA3, RP5-1022E24.6, ST7L, BAIAP3, RP11-262H14.11, HBA1, MT1G, KLK12, PODXL2, EPCAM, ADCYAP1, FOXA2, HSPA8P9, GNRH2, ACHE, ZNF844, FREM1, HEXIM2,
SEZ6L, MAGED4, BCAM, ADAM20P3, CACNA2D2, COL15A1, HBG1, WDR6, LRRN2, OXCT1, RPSAP66, FTLP5, CARMIL3, NDUFB4P12, PPP1R15A, WFDC2, STRN4, MAST2, PLCZ1, RP11-638I8.1, DBX1, SAMD5, PLPPR3, EIF4G2, COL3A1,
MAGED4B, GRIN2D, NUFIP1, CBFA2T3, PHKA1P1, INA, FGB, HBE1, HBG2, RP11-104G3.7, RP11-156P1.2, PIK3CG, COL18A1, HBZ, SERPINF1, RP11-486G15.1, AC009299.4, AHSG, SEZ6L2, P4HB, GRAMD1A, GPC2, PRKCSH, RGL3, TCTN3,
MEIOSIN, TMEM200A, YWHAZP3, SHC2, PLXNA1, AL358113.1, NOXRED1, LBH, RP11-75A9.1, NYNRIN, AHSP, COL5A1, CMIP, DPYSL5, ETNK2, MARCHF4, PTP4A1, NSG1, CRACD, PBX1, IGLON5, OGFOD1, TUBBP9, GANAB, ENPP3,
MATCAP1, FOSB, PPIEL, UBA1, RP11-509M23.1, PTPRH, NAPSA, KCNJ16, RP11-417L14.1, LASP1, CACNA2D1, VWA7, PCSK5, CELF5, TUSC3, TLE6, CRMP1, VAT1L, ANO9, NXPH4, AGR3, DUSP4, AC073109.2, OR2L8, CFAP276,
DRD2, SLC44A2, TLCD3B, PCDHA2, YKT6, HNRNPA1P4, ZFHX4, TTC24, PPIAP21, SLC39A7, HBA2, JADE1, PTPRU, EPB41L4A, C1QL1, VWA5A, MEST, SLC39A6, PRSS22, MAGED1, PITPNM1, SPAG6, SBK1, GPR107, BCO1,
SEPTIN6, LDHA, SLC38A1, MOB3A, RFPL4AL1, SSTR5, BAG6, PROK1, L1CAM, DLST, SYT4, HSP90B1, ABCA7, NOC2L, RP11-134E15.1, PLPPR2, TMSB10, SLC17A6, DGKK, CELF3, CTD-2587H24.4, RP11-530A18.1, MAGEA2, UQCRC2, ZSCAN18
